PDGFRB
Homo sapiens, Harmonizome dataset PhosphoSitePlus Substrates of Kinases

platelet-derived growth factor receptor, beta polypeptide. This gene encodes a cell surface tyrosine kinase receptor for members of the platelet-derived growth factor family. These growth factors are mitogens for cells of mesenchymal origin. The identity of the growth factor bound to a receptor monomer determines whether the functional receptor is a homodimer or a heterodimer, composed of both platelet-derived growth factor receptor alpha and beta polypeptides. This gene is flanked on chromosome 5 by the genes for granulocyte-macrophage colony-stimulating factor and macrophage-colony stimulating factor receptor; all three genes may be implicated in the 5-q syndrome. A translocation between chromosomes 5 and 12, that fuses this gene to that of the translocation, ETV6, leukemia gene, results in chronic myeloproliferative disorder with eosinophilia. [provided by RefSeq, Jul 2008] (NCBI Entrez Gene Database, 5159)

Link: http://www.ncbi.nlm.nih.gov/gene/5159
Set type: kinase
Association: substrate-kinase associations from low-throughput or high-throughput phosphoproteomics data
Measurement: association by data aggregation

Genes (11):
- PRKCD (protein kinase C delta)
- PDGFRA (platelet derived growth factor receptor alpha)
- PIK3R1 (phosphoinositide-3-kinase regulatory subunit 1)
- ABL2 (ABL proto-oncogene 2, non-receptor tyrosine kinase)
- PTK2 (protein tyrosine kinase 2)
- THOC5 (THO complex subunit 5)
- PTPN11 (protein tyrosine phosphatase non-receptor type 11)
- MUC1 (mucin 1, cell surface associated)
- SRC (SRC proto-oncogene, non-receptor tyrosine kinase)
- FYN (FYN proto-oncogene, Src family tyrosine kinase)
- PDGFRB (platelet derived growth factor receptor beta)
